RBL2 (RB transcriptional corepressor like 2)
Homo sapiens, TFLink, small-scale evidence

Targets (4):
- DNMT3B (DNA methyltransferase 3 beta): chromatin immunoprecipitation assay, inferred by curator [GTRD, TRRUST]; PMID 29087512, 24316981, 27924024
- RAD51 (RAD51 recombinase): chromatin immunoprecipitation assay, inferred by curator [GTRD, TRRUST]; PMID 21701264, 29087512, 27924024
- BRCA1 (BRCA1 DNA repair associated): chromatin immunoprecipitation assay, inferred by curator [GTRD, TRRUST]; PMID 21701264, 29087512, 27924024, 17106239
- E2F4 (E2F transcription factor 4): inferred by curator [TRRUST]; PMID 29087512, 8575214
